Organism: Homo sapiens
Source: Harmonizome dataset GO Molecular Function Annotations 2023
Set type: molecular function
Association: gene-molecular function associations from curated gene annotations
Measurement: association by literature curation

Genes (11):
- AKR1B1 (aldo-keto reductase family 1 member B)
- ESR1 (estrogen receptor 1)
- ESR2 (estrogen receptor 2)
- ESRRA (estrogen related receptor alpha)
- ESRRB (estrogen related receptor beta)
- ESRRG (estrogen related receptor gamma)
- NR3C1 (nuclear receptor subfamily 3 group C member 1)
- NR3C2 (nuclear receptor subfamily 3 group C member 2)
- NR6A1 (nuclear receptor subfamily 6 group A member 1)
- PGR (progesterone receptor)
- TRIM24 (tripartite motif containing 24)

Gene set: estrogen response element binding
Interacting selectively and non-covalently with the estrogen response element (ERE), a conserved sequence found in the promoters of genes whose expression is regulated in response to estrogen. (Gene Ontology, GO_0034056)
Link: http://amigo.geneontology.org/amigo/term/GO:0034056
